blastoderm
Danio rerio, Alliance of Genome Resources curated wild-type expression

Embryonic structure that is composed of the cellular part of the embryo, excluding the yolk cell, derived from the blastodisc by early morphogenesis; refers particularly to the time when the cell array is sheet-like, between 30%-epiboly and the end of gastrulation.

Identifier: ZFA:0001176
Parent terms: is a anatomical entity; is a embryonic structure
Child terms with annotated genes: EVL (208); DEL (47); blastoderm cell (7)
Aspect: zebrafish anatomy

Genes expressed here (128):
- gbx1 (gastrulation brain homeobox 1): (Gastrula:Shield, RNA in situ) PMID:15703279; (Gastrula:75%-epiboly, RNA in situ) PMID:15703279
- gpia (glucose-6-phosphate isomerase a): (Gastrula:75%-epiboly, RNA in situ) PMID:19166981
- nkd1 (NKD inhibitor of WNT signaling pathway 1): (Gastrula:75%-epiboly, RNA in situ) PMID:20858476; (Gastrula:Shield, RNA in situ) PMID:20858476
- bmp7a (bone morphogenetic protein 7a): (Gastrula:50%-epiboly, RNA in situ) PMID:20463883; (Gastrula:Shield, RNA in situ) PMID:20463883; 7 more
- gpx4b (glutathione peroxidase 4b): (Gastrula:Shield, RNA in situ) PMID:26315538
- gpib (glucose-6-phosphate isomerase b): (Gastrula:75%-epiboly, RNA in situ) PMID:19166981
- notum1a (notum, palmitoleoyl-protein carboxylesterase a): (Gastrula:50%-epiboly, RNA in situ) PMID:22669824
- ly97.3 (lymphocyte antigen 97, tandem duplicate 3): (Gastrula:Bud, RNA in situ) PMID:30149151; (Gastrula:Shield, RNA in situ) PMID:30149151
- apoc1 (apolipoprotein C1): (Gastrula:75%-epiboly, RNA in situ) PMID:24203452; (Blastula:30%-epiboly, RNA in situ) PMID:24203452
- etv5b (ETS variant transcription factor 5b): (Gastrula:50%-epiboly, RNA in situ) PMID:20616095
- nkd2a (NKD inhibitor of WNT signaling pathway 2a): (Gastrula:Shield, RNA in situ) PMID:20858476
- pax2a (paired box 2a): (Gastrula:Shield, RNA in situ) PMID:26765566
- dact3b (dishevelled binding antagonist of beta catenin 3b): (Gastrula:Shield, RNA in situ) PMID:25266145; (Blastula:30%-epiboly, RNA in situ) PMID:25266145
- spns2 (SPNS lysolipid transporter 2, sphingosine-1-phosphate): (Gastrula:Shield, RNA in situ) PMID:19062281
- sod1 (superoxide dismutase 1, soluble): (Gastrula:Shield, RNA in situ) PMID:22422859
- cyth3a (cytohesin 3a): (Gastrula:Germ-ring, RNA in situ) PMID:28736167; (Gastrula:75%-epiboly, RNA in situ) PMID:28736167; 5 more
- drl (draculin): (Gastrula:75%-epiboly, RNA in situ) PMID:19864643
- ventx (VENT homeobox): (Blastula:30%-epiboly, RNA in situ) PMID:20616095; (Gastrula:Germ-ring, RNA in situ) PMID:19668196; 1 more
- pcdh18b (protocadherin 18b): (Gastrula:90%-epiboly, RNA in situ) PMID:18415941; (Gastrula:Shield, RNA in situ) PMID:18415941
- sox32 (SRY-box transcription factor 32): (Gastrula:50%-epiboly, RNA in situ) PMID:29275993
- ep300a (EP300 lysine acetyltransferase a): (Gastrula:Shield, RNA in situ) PMID:29409755; (Gastrula:Bud, RNA in situ) PMID:29409755
- blf (bloody fingers): (Gastrula:50%-epiboly, RNA in situ) PMID:15890328
- gata5 (GATA binding protein 5): (Gastrula:50%-epiboly, RNA in situ) PMID:34069776
- eomesa (eomesodermin homolog a): (Gastrula:90%-epiboly, immunohistochemistry) PMID:22142964; (Gastrula:75%-epiboly, immunohistochemistry) PMID:22142964; 1 more
- cacnb4a (calcium voltage-gated channel auxiliary subunit beta 4a): (Blastula:30%-epiboly, RNA in situ) PMID:18172207
- xrcc5 (X-ray repair complementing 5): (Gastrula:Shield, RNA in situ) PMID:15914672
- depdc1b (DEP domain containing 1B): (Gastrula:Shield, RNA in situ) PMID:25458010
- cd36 (CD36 molecule (CD36 blood group)): (Blastula:30%-epiboly, RNA in situ) PMID:26915754; (Gastrula:75%-epiboly, RNA in situ) PMID:26915754
- foxl1 (forkhead box L1): (Gastrula:Shield, RNA in situ) PMID:16980626
- cyth1b (cytohesin 1b): (Blastula:Dome, RNA in situ) PMID:28736167; (Gastrula:75%-epiboly, RNA in situ) PMID:28736167; 5 more
- vox (ventral homeobox): (Blastula:30%-epiboly, RNA in situ) PMID:10926766; (Gastrula:Germ-ring, RNA in situ) PMID:19668196; 3 more
- gigyf2 (GRB10 interacting GYF protein 2): (Gastrula:50%-epiboly, RNA in situ) PMID:20060621
- rarab (retinoic acid receptor, alpha b): (Gastrula:Shield, RNA in situ) PMID:17195188; (Gastrula:75%-epiboly, RNA in situ) PMID:17195188; 1 more
- rxrbb (retinoid x receptor, beta b): (Gastrula:Shield, RNA in situ) PMID:17195188
- cacnb4b (calcium voltage-gated channel auxiliary subunit beta 4b): (Blastula:30%-epiboly, RNA in situ) PMID:18172207
- lnx2b (ligand of numb-protein X 2b): (Gastrula:Germ-ring, RNA in situ) PMID:19668196; (Blastula:30%-epiboly, RNA in situ) PMID:19668196
- sid4 (secreted immunoglobulin domain 4): (Gastrula:Shield, RT-PCR) PMID:15936329
- ndr1 (nodal-related 1): (Gastrula:Shield, RNA in situ) PMID:10704853
- esr2a (estrogen receptor 2a): (Gastrula:Shield, RNA in situ) PMID:21199655
- smc3 (structural maintenance of chromosomes 3): (Gastrula:90%-epiboly, RNA in situ) PMID:17081288; (Gastrula:Shield, RNA in situ) PMID:17081288
- hspb1 (heat shock protein family B (small) member 1): (Gastrula:Shield, RNA in situ) PMID:18037593
- chrd (chordin): (Gastrula:75%-epiboly, RNA in situ) PMID:16518392; (Gastrula:50%-epiboly, RNA in situ) PMID:34069776; 1 more
- xbp1 (X-box binding protein 1): (Blastula:30%-epiboly, RNA in situ) PMID:11685580
- sox17 (SRY-box transcription factor 17): (Gastrula:Shield, RNA in situ) PMID:29117894
- nkd3 (NKD inhibitor of WNT signaling pathway 3): (Gastrula:Shield, RNA in situ) PMID:20858476
- foxo4 (forkhead box O4): (Gastrula:50%-epiboly, RNA in situ) PMID:28154937
- bmp4 (bone morphogenetic protein 4): (Gastrula:Shield, RNA in situ) PMID:19864643
- idh1 (isocitrate dehydrogenase (NADP(+)) 1): (Gastrula:Shield, RNA in situ) PMID:25778530
- zdhhc13 (zDHHC palmitoyltransferase 13): (Gastrula:Shield, RNA in situ) PMID:24702307
- eif4e1b (eukaryotic translation initiation factor 4E family member 1B): (Gastrula:Shield, RNA in situ) PMID:10653355
- eaf1 (ELL associated factor 1): (Gastrula:Shield, RNA in situ) PMID:23364330; (Gastrula:75%-epiboly, RNA in situ) PMID:23364330
- cd248b (CD248 molecule, endosialin b): (Gastrula:Shield, RNA in situ) PMID:31451113
- mt2 (metallothionein 2): (Blastula:30%-epiboly, RNA in situ) PMID:15276328
- lhx1b (LIM homeobox 1b): (Gastrula:Shield, RNA in situ) PMID:9264264
- dact1 (dishevelled binding antagonist of beta catenin 1): (Blastula:30%-epiboly, RNA in situ) PMID:15765513
- mtx2 (metaxin 2): (Gastrula:Shield, RNA in situ) PMID:21212265
- magi1b (membrane associated guanylate kinase, WW and PDZ domain containing 1b): (Gastrula:Shield, expression assay) PMID:25417113; (Gastrula:Shield, RNA in situ) PMID:25417113
- syne2b (spectrin repeat containing, nuclear envelope 2b): (Gastrula:75%-epiboly, RNA in situ) PMID:34222245; (Gastrula:Shield, RNA in situ) PMID:34222245
- cyp26c1 (cytochrome P450 family 26 subfamily C member 1): (Blastula:Dome, RNA in situ) PMID:15979416; (Blastula:30%-epiboly, RNA in situ) PMID:15979416; 1 more
- aplnra (apelin receptor a): (Gastrula:75%-epiboly, RNA in situ) PMID:29117894
- lft1 (lefty1): (Gastrula:50%-epiboly, RNA in situ) PMID:17761850; (Gastrula:50%-epiboly, RNA in situ) PMID:29117894
- ybx1 (Y box binding protein 1): (Gastrula:75%-epiboly, immunohistochemistry) PMID:31399345; (Gastrula:Shield, RNA in situ) PMID:31399345; 1 more
- becn1 (beclin 1, autophagy related): (Gastrula:50%-epiboly, RNA in situ) PMID:31823348
- arhgef37 (Rho guanine nucleotide exchange factor 37): (Gastrula:Shield, expression assay) PMID:25417113; (Gastrula:Shield, RNA in situ) PMID:25417113
- otx2b (orthodenticle homeobox 2b): (Gastrula:75%-epiboly, RNA in situ) PMID:15703279; (Gastrula:Shield, RNA in situ) PMID:15703279; 2 more
- raf1a (Raf-1 proto-oncogene, serine/threonine kinase a): (Gastrula:Shield, RNA in situ) PMID:17603482
- cyth4a (cytohesin 4a): (Gastrula:75%-epiboly, RNA in situ) PMID:28736167; (Gastrula:50%-epiboly, RNA in situ) PMID:28736167; 5 more
- chsy1 (chondroitin sulfate synthase 1): (Gastrula:90%-epiboly, RNA in situ) PMID:21129727; (Gastrula:50%-epiboly, RNA in situ) PMID:21129727
- wnt8a (wingless-type MMTV integration site family, member 8a): (Gastrula:75%-epiboly, RNA in situ) PMID:24465531
- ccnb1 (cyclin B1): (Gastrula:Shield, RNA in situ) PMID:30930047
- sall3b (spalt-like transcription factor 3b): (Gastrula:Shield, expression assay) PMID:25417113; (Gastrula:Shield, RNA in situ) PMID:25417113
- ppp4cb (protein phosphatase 4, catalytic subunit b): (Gastrula:Shield, RNA in situ) PMID:22595677
- zbed4l1 (zinc finger BED-type containing 4-like 1): (Gastrula:Shield, expression assay) PMID:25417113; (Gastrula:Shield, RNA in situ) PMID:25417113
- eve1 (even-skipped-like1): (Gastrula:75%-epiboly, RNA in situ) PMID:20886103
- bmper (BMP binding endothelial regulator): (Gastrula:75%-epiboly, RNA in situ) PMID:16439480; (Gastrula:Shield, RNA in situ) PMID:16439480
- fxr1 (FMR1 autosomal homolog 1): (Gastrula:Shield, immunohistochemistry) PMID:15326209
- fn1a (fibronectin 1a): (Gastrula:75%-epiboly, RNA in situ) PMID:29117894
- nipblb (NIPBL cohesin loading factor b): (Gastrula:Shield, RNA in situ) PMID:22039349
- bmpr1aa (bone morphogenetic protein receptor type 1Aa): (Gastrula:Shield, RNA in situ) PMID:21980297
- nr3c1 (nuclear receptor subfamily 3, group C, member 1 (glucocorticoid receptor)): (Gastrula:Shield, RNA in situ) PMID:21360790
- inppl1a (inositol polyphosphate phosphatase like 1a): (Gastrula:50%-epiboly, RNA in situ) PMID:20616095
- ep300b (EP300 lysine acetyltransferase b): (Gastrula:Shield, RNA in situ) PMID:29409755; (Gastrula:Bud, RNA in situ) PMID:29409755
- ppp4ca (protein phosphatase 4, catalytic subunit a): (Gastrula:Shield, RNA in situ) PMID:22595677
- fas (Fas cell surface death receptor): (Gastrula:50%-epiboly, RNA in situ) PMID:17761850
- racgap1 (Rac GTPase activating protein 1): (Gastrula:Shield, RNA in situ) PMID:27339293
- zranb2 (zinc finger, RAN-binding domain containing 2): (Gastrula:50%-epiboly, RNA in situ) PMID:26740623; (Gastrula:Shield, immunohistochemistry) PMID:26740623
- aplnrb (apelin receptor b): (Gastrula:Shield, RNA in situ) PMID:29117894
- zgc:113210 (zgc:113210): (Gastrula:Shield, RNA in situ) PMID:19693699
- slc30a7 (solute carrier family 30 member 7): (Gastrula:Shield, RNA in situ)
- dact2 (dishevelled binding antagonist of beta catenin 2): (Blastula:30%-epiboly, RNA in situ) PMID:15765513
- fgf3 (fibroblast growth factor 3): (Gastrula:50%-epiboly, RNA in situ) PMID:29275993
- fzd7b (frizzled class receptor 7b): (Gastrula:Shield, RNA in situ) PMID:23349976
- sulf1 (sulfatase 1): (Gastrula:Shield, expression assay) PMID:25417113; (Gastrula:Shield, RNA in situ) PMID:25417113
- tbxta (T-box transcription factor Ta): (Gastrula:90%-epiboly, RNA in situ) PMID:28736167; (Gastrula:Bud, RNA in situ) PMID:23063620
- atp1b3a (ATPase Na+/K+ transporting subunit beta 3a): (Gastrula:75%-epiboly, RNA in situ) PMID:8951667
- bmp2b (bone morphogenetic protein 2b): (Gastrula:Shield, immunohistochemistry) PMID:20007318; (Blastula:30%-epiboly, RNA in situ) PMID:20463883; 7 more
- eaf2 (ELL associated factor 2): (Gastrula:Shield, RNA in situ) PMID:23364330; (Gastrula:75%-epiboly, RNA in situ) PMID:23364330
- ism1 (isthmin 1): (Gastrula:50%-epiboly, RNA in situ) PMID:33367974; (Gastrula:Shield, RNA in situ) PMID:25417113; 1 more
- kmt2a (lysine methyltransferase 2A): (Gastrula:50%-epiboly, RNA in situ) PMID:21784840; (Gastrula:90%-epiboly, RNA in situ) PMID:21784840; 1 more
- gsc (goosecoid): (Gastrula:75%-epiboly, RNA in situ) PMID:16439480; (Gastrula:50%-epiboly, RNA in situ) PMID:34069776; 2 more
- dusp4 (dual specificity phosphatase 4): (Gastrula:50%-epiboly, RNA in situ) PMID:29275993
- idh2 (isocitrate dehydrogenase (NADP(+)) 2): (Gastrula:Shield, RNA in situ) PMID:25778530
- nanog (nanog homeobox): (Gastrula:Shield, RNA in situ) PMID:22421047; (Blastula:30%-epiboly, RNA in situ) PMID:27125179; 1 more
- bmpr1ab (bone morphogenetic protein receptor type 1Ab): (Gastrula:Shield, RNA in situ) PMID:21980297
- pabpc1a (poly(A) binding protein, cytoplasmic 1a): (Blastula:30%-epiboly, RNA in situ) PMID:31399345
- ackr3b (atypical chemokine receptor 3b): (Gastrula:Shield, RNA in situ) PMID:18267076
- foxa3 (forkhead box A3): (Blastula:30%-epiboly, RNA in situ) PMID:16364286
- prdm1a (PR domain containing 1a, with ZNF domain): (Blastula:30%-epiboly, RNA in situ) PMID:21756893
- raraa (retinoic acid receptor, alpha a): (Gastrula:Bud, RNA in situ) PMID:17195188; (Blastula:30%-epiboly, RNA in situ) PMID:17195188; 2 more
- mespaa (mesoderm posterior aa): (Gastrula:50%-epiboly, RNA in situ) PMID:34069776
- fzd10 (frizzled class receptor 10): (Gastrula:75%-epiboly, RNA in situ) PMID:23349976
- trmu (tRNA 5-methylaminomethyl-2-thiouridylate methyltransferase): (Gastrula:Bud, RNA in situ) PMID:30137487
- nipbla (NIPBL cohesin loading factor a): (Gastrula:Shield, RNA in situ) PMID:22039349
- ptpn11a (protein tyrosine phosphatase non-receptor type 11a): (Gastrula:Shield, RNA in situ) PMID:17603482
- c1ql4l (complement component 1, q subcomponent-like 4 like): (Blastula:30%-epiboly, immunohistochemistry) PMID:18514183; (Blastula:30%-epiboly, RNA in situ) PMID:18514183
- kmt5aa (lysine methyltransferase 5Aa): (Gastrula:Shield, RNA in situ) PMID:21282610
- sox2 (SRY-box transcription factor 2): (Gastrula:75%-epiboly, RNA in situ) PMID:21185279; (Blastula:30%-epiboly, RNA in situ) PMID:21185279
- gata6 (GATA binding protein 6): (Gastrula:50%-epiboly, RNA in situ) PMID:34069776
- rargb (retinoic acid receptor, gamma b): (Gastrula:Bud, RNA in situ) PMID:17195188; (Gastrula:75%-epiboly, RNA in situ) PMID:17195188; 2 more
- crebbpa (CREB binding lysine acetyltransferase a): (Blastula:30%-epiboly, immunohistochemistry) PMID:26260685; (Gastrula:Shield, immunohistochemistry) PMID:26260685
- acvr2aa (activin A receptor type 2Aa): (Blastula:30%-epiboly, RNA in situ) PMID:15977175; (Gastrula:50%-epiboly, RNA in situ) PMID:15977175
- cyth1a (cytohesin 1a): (Gastrula:75%-epiboly, RNA in situ) PMID:28736167; (Gastrula:Germ-ring, RNA in situ) PMID:28736167; 5 more
- prr12b (proline rich 12b): (Gastrula:75%-epiboly, RNA in situ) PMID:38674426; (Gastrula:50%-epiboly, RNA in situ) PMID:38674426
- brd4 (bromodomain containing 4): (Gastrula:50%-epiboly, RNA in situ) PMID:18498094
- acvr2ba (activin A receptor type 2Ba): (Gastrula:75%-epiboly, RNA in situ) PMID:15977175
- rxrba (retinoid x receptor, beta a): (Gastrula:Shield, RNA in situ) PMID:17195188
- piwil2 (piwi-like RNA-mediated gene silencing 2): (Gastrula:50%-epiboly, RNA in situ) PMID:20007318
- lft2 (lefty2): (Gastrula:50%-epiboly, RNA in situ) PMID:29117894

Further genes annotated to more specific terms (236):
ftr82, lye, depdc7a, lpcat4, zgc:162964, tbc1d9, bdnf, sptlc3, adipor1b, hmga1a, gata2a, fuca1.1, pard3ba, myo5b, abcc6b.1, ildr1a, nadka, fa2h, cyt1, elovl1a, galnt6, olig4, si:dkey-222f8.3, gbgt1l4, fam3c,
mapk1, ripk4, tjp1a, pou5f3, rhpn2, hes3, zgc:92313, runx2b, tjp3, admp, gjb3, alox5b.3, znf185, llgl2, cldnb, rab25b, mbpa, si:ch211-165f21.6, klf2a, mepcea, clcn7, pard6gb, znf365, lims1, si:dkey-112a7.4,
dharma, tgm1l4, irf6, soul2, dsc2l, sh3gl1a, cldn8.2, tdgf1, perp, capns1a, im:7155584, wnt11f2, lama5, ctnnb1, cldne, prkci, zgc:112052, slc3a2b, oclnb, oclna, papss2b, aldob, osbpl7, tuba1b, hnrnpaba,
shbg, rhov, b4galt4, gpa33a, hgfa, esrp2, syn2b, cdc25b, anxa1c, plekhf1, cavin2b, lsr, slc14a2, rassf7b, aqp3a, ctnna1, met, snai1a, cers5, mgll, ptpn2b, wipf3, nkx6-1, clic3, serinc2,
cdc14b, fryb, tfap2a, pfn1, vsig10, echs1, cldn7b, hddc3, cfl1, sult6b1, lcp1, klf4, fut9b.1, plpp2b, sb:cb878, cebpb, foxb1a, si:ch211-217k17.8, wu:fc18c07, ppl, elovl7b, tomm22, ass1, pitpnc1b, adora2aa,
prr12a, stk10, sb:cb544, pals1a, baiap2l1a, syn1, si:ch211-166a6.5, cd9b, capn9, alox12, actc1b, lypd6, f11r.1, syn3, acvr1ba, klf17, cfl1l, dnase1l4.1, nfkbiab, hsd17b12a, dspa, anxa11a, cdh2, cast, cldnf,
ved, sec61a1b, agr1, vmp1, dhrs13a.2, ctsba, c1galt1lb, krt8, osr1, krt5, si:ch211-153b23.5, abcb5, gadd45ba, rab11al, btr30, eppk1, epcam, sb:cb258, ywhaz, arhgef7b, esrp1, nherf1a, zgc:174890, cpt1a2b, krt18a.1,
pitx2, wu:fc24e06, noxo1a, prkcaa, jupa, snx8a, syn2a, larp7, rock2b, rab25a, abca12, alas1, fgf8a, bty, mapk3, krt17, gmds, tagln2, uap1, cdx4, elovl7a, slc25a55a, rnf128a, grhl3, cyp2y3,
klf2b, prss60.2, her5, im:7150988, waslb, fgf17, elovl6l, krt4, aldh3b1, fbxo2, krt91, ftr83, ptbp1b, krt97, cdh1, kalrnb, krt99, robo3, stap2b, cyp26a1, pdxdc1, spag1a, cki, alcamb, popdc1,
lfng, xkrx, myo1eb, pkp1b, ovol1a, foxi1, ckap4, evpla, cgnb, anxa2a, gna15.1
